# UUCCUUG

Organism: Gallus gallus
Source: miEAA, miRBase Seed family mature

microRNAs (1):
gga-miR-6574-5p
